# Dosage compensation complex assembly variant

Organism: Caenorhabditis elegans
Source: WormBase phenotype annotations

Any variation in the aggregation, arrangement and bonding together of proteins on DNA or RNA to form the complex that mediates dosage compensation on one or more X chromosomes, compared to control.

Genes whose perturbation gives this phenotype (5):
- 21ur-12960 (ncRNA): (allele) WBPaper00059616
- capg-1 (Condensin complex subunit capg-1): (allele) WBPaper00059616
- dpy-30 (Dosage compensation protein dpy-30): (RNAi) WBPaper00040306
- htz-1 (Histone H2A.V): (allele) WBPaper00035328
- ssl-1 (Helicase ssl-1): (allele) WBPaper00035328

Identifier: WBPhenotype:0001859
Parent terms: is a dosage compensation variant
